protein kinase activator activity
Sus scrofa, Gene Ontology annotations

Binds to and increases the activity of a protein kinase, an enzyme which phosphorylates a protein.

Identifier: GO:0030295
Parent terms: is a kinase activator activity; is a protein kinase regulator activity
Child terms with annotated genes: protein tyrosine kinase activator activity (20); protein serine/threonine kinase activator activity (57)
Aspect: molecular function
Evidence codes: IBA biological aspect of ancestor; IEA electronic annotation; ISS sequence or structural similarity

Genes annotated directly (5):
- EPO (erythropoietin): enables, IBA; IEA
- STK11 (serine/threonine kinase 11): enables, IEA; IBA
- GPRC5B (G protein-coupled receptor class C group 5 member B): enables, IBA; IEA
- RGCC (regulator of cell cycle): enables, IBA; IEA
- MT3 (metallothionein 3): enables, ISS

Genes annotated directly: enables, IEA (12):
- CAB39 (calcium binding protein 39)
- DAXX (death domain associated protein)
- DBF4B (DBF4 zinc finger B)
- MAP2K1 (mitogen-activated protein kinase kinase 1)
- MAP3K20 (mitogen-activated protein kinase kinase kinase 20)
- NEK9 (NIMA related kinase 9)
- RPTOR (regulatory associated protein of MTOR complex 1)
- SPDYA (speedy/RINGO cell cycle regulator family member A)
- STRADA (STE20 related adaptor alpha)
- TOM1L1 (target of myb1 like 1 membrane trafficking protein)
- WNK1 (WNK lysine deficient protein kinase 1)
- WNT11 (Wnt family member 11)

Genes annotated directly: enables, IBA (17):
A0A8W4F8X4, A0A8W4FLJ0, MOB3B, GPRC5A, LOC100523736, A0A287BHR5, F1SBK3, CIMAP3, MOB3C, A0A287AEC1, A0A8W4FCJ8, MOB3A, A0A8W4FH30, MOB2, A0A5G2QST0, GPRC5D, RPLP1

Further genes annotated to more specific terms (73):
ETAA1 CCND2 CCND3 ALKAL1 ERBB3 DAB2IP GRM5 A0A287A0E5 MLST8 STRADB CCNT1 CCNT2 SAMD15 MAP3K13 MTCP1 VEGFA CDK5R2 TCL1A FERMT2 PAK2 TOPBP1 STAP1 CCDC88A PARP16 CDK5R1
DELE1 RAD50 MAP2K2 A0A286ZHX0 AXIN1 NGF ABL1 TCL1B CD40LG TGFB1 CKS1B PARP8 FAM20A SPRY2 DGKQ TPX2 CCNK ALKAL2 EGF MAP3K12 RHEBL1 HTR2A MOB1A CCND1 CCNYL1
ANGPT4 HBEGF AFAP1L2 AGRN CAB39L GREM1 EREG GHRL MNAT1 RHEB A0A287B846 IGF2 CD24 SAV1 CKS2 DBF4 SLC27A1 DDX3X IQGAP1 A0A8W4FNH2 ABI1 MAPRE3 GCN1
